Organism: Homo sapiens
Source: DSigDB
Evidence: ChEMBL activity

Targets (2):
- AHR (aryl hydrocarbon receptor)
- CYP1B1 (cytochrome P450 family 1 subfamily B member 1)

Compound: 5,6-BENZOFLAVONE
